Organism: Canis lupus familiaris
Source: Gene Ontology annotations
Aspect: biological process
Evidence codes: IEA electronic annotation

Genes annotated directly (1):
- BAAT (bile acid-CoA:amino acid N-acyltransferase): involved in, IEA

Further genes annotated to more specific terms (6):
- ADO (2-aminoethanethiol dioxygenase)
- CDO1 (cysteine dioxygenase type 1)
- CSAD (cysteine sulfinic acid decarboxylase)
- FMO1 (flavin containing dimethylaniline monoxygenase 1)
- FMO3 (flavin containing dimethylaniline monoxygenase 3)
- LOC490346 (putative dimethylaniline monooxygenase [N-oxide-forming] 6)

GO term: taurine metabolic process
The chemical reactions and pathways involving taurine (2-aminoethanesulfonic acid), a sulphur-containing amino acid derivative important in the metabolism of fats.
Identifier: GO:0019530
Synonyms: taurine metabolism
Parent terms: is a alkanesulfonate metabolic process
Child terms with annotated genes: taurine biosynthetic process (6)
